# L-arginine transmembrane transporter activity

Organism: Xenopus laevis
Source: Gene Ontology annotations
Aspect: molecular function
Evidence codes: IEA electronic annotation; ISS sequence or structural similarity

Enables the transfer of L-arginine from one side of a membrane to the other.

Genes annotated directly (1):
- slc7a6.L (solute carrier family 7 (amino acid transporter light chain, y+L system), member 6 L homeolog): enables, ISS

Genes annotated directly: enables, IEA (6):
- slc7a1.L (solute carrier family 7 (cationic amino acid transporter, y+ system), member 1 L homeolog)
- slc7a1.S (solute carrier family 7 (cationic amino acid transporter, y+ system), member 1 S homeolog)
- slc7a2.2.L (solute carrier family 7 (cationic amino acid transporter, y+ system), member 2, gene 2 L homeolog)
- slc7a2.L (solute carrier family 7 member 2 gene 1 L homeolog)
- slc7a2.S (solute carrier family 7 member 2 gene 1 S homeolog)
- slc7a3.L (solute carrier family 7 member 3 L homeolog)

Identifier: GO:0061459
Synonyms: arginine transmembrane transporter activity; L-arginine transporter activity
Parent terms: is a basic amino acid transmembrane transporter activity; is a L-amino acid transmembrane transporter activity
Child terms with annotated genes: L-lysine:L-arginine antiporter activity (1)
